Disease: Thumb aplasia
Species: Homo sapiens
Database: DisGeNET, all sources
UMLS: C3278811
Class: Congenital Abnormality

Score 0.3 or more (2):
- RPS19 (ribosomal protein S19)
- FIG4 (FIG4 phosphoinositide 5-phosphatase)

Score 0.1 to 0.3 (19):
ERCC4, FANCA, FANCC, FANCD2, FANCE, FANCB, RAD51C, RPL26, SON, TBX5, ZBTB16, RECQL4, SF3B4, RIPK4, RFWD3, FANCI, VAC14, SALL4, RSPO2

Score below 0.1, mostly text-mined (1):
MSX2
